ZNF626 (zinc finger protein 626)
Homo sapiens, ChIP-Atlas target genes

Method: ChIP-seq peaks within 1 kb of the transcription start site, averaged over public experiments; at most 1,000 genes are listed

Genes ranked by mean peak score (145):
NDUFS7, POLR2J3, GBA1, SMARCD2, AURKAIP1, BRWD1, SLC39A3, SSBP1, MTF2, RBBP5, NME1-NME2, NME1, SF3A3, SNAP47, JMJD4, PAXBP1, ZBTB45, ZNF461, CDK5RAP1, CASC3, MAN2C1, ZNF408, ITGB3BP, EFCAB7, ARHGAP1,
R3HCC1, PPP6R1, DSTYK, ZNF576, IRGQ, WHR1, DXO, NUF2, COX16, ADPRS, UBE3B, TRIP4, IPO4, TBCB, POLR2I, MED23, PLEKHG2, PAF1, USP17L5, USP17L30, USP17L29, USP17L28, USP17L27, USP17L26, USP17L25,
USP17L24, AP3S2, SEC13, AP1G1, PRRG2, NOXA1, NOSIP, PAFAH2, SLX9, EIF2D, SARS2, MRPS12, SIRT4, NSFL1C, CEBPA, KMT5B, SULT2B1, CSTF2T, ANTKMT, ZNF233, TEFM, INTS12, GSTCD, GABPB2, KCTD5,
USP30, NDUFS3, KBTBD4, ZNF571, ZNF540, TOP3B, FRA10AC1, WDR11, RBM42, SLC26A11, SGSH, ZNF221, TMEM101, BAZ2A, TFPT, RNF187, PRPF31, LGI4, WDR36, SAMD4B, VPS9D1, STAT6, ZER1, RNF166, PPIP5K2,
GIN1, CTU2, CFAP298-TCP10L, CFAP298, TSFM, FAAH, SRF, DRG2, DNAJC11, MRPL40, HIRA, ALG10B, RHOT2, ITFG2, POLR3B, GLTPD2, CPN2, HAUS5, SENP1, PFKM, ZNF527, CLK3, TMEM222, MOB3A, IZUMO4,
TBC1D13, ZNF790, GTF2H4, CCDC124, SLC35E2B, ZSCAN22, CCDC174, BAX, DNAJC25-GNG10, DNAJC25, ZNF585B, TMEM242, MTMR9, ARMH3, CAPNS1, PSMF1, NR1H3, B4GALT7, ACP2, CPPED1
